# utilization of carbon source: decreased (raffinose)

Organism: Saccharomyces cerevisiae S288C
Source: Saccharomyces Genome Database phenotype annotations

Genes whose perturbation gives this phenotype (13):
- BRO1 (Bro1p): null, classical genetics PMID:18806212
- IMP21 (Imp21p): null, classical genetics, similar results when shifted to galactose, maltose and ethanol, all in a rho- strain PMID:7496532
- NRG1 (transcriptional regulator NRG1): overexpression, classical genetics PMID:18806212
- PBP1 (Pbp1p): null, classical genetics, slightly slower growth rate on media containing raffinose as carbon source PMID:33984024
- PLC1 (phosphatidylinositol phospholipase C): null, classical genetics, permissive temperature (23°C) PMID:8395015
- RIM101 (alkaline-responsive transcriptional regulator RIM101): null, classical genetics PMID:18806212
- RIM13 (Rim13p): null, classical genetics PMID:18806212
- RIM20 (Rim20p): null, classical genetics PMID:18806212
- SNF1 (AMP-activated serine/threonine-protein kinase catalytic subunit SNF1): null, classical genetics, pronounced growth defect PMID:26198097; reduction of function, classical genetics PMID:27524664
- SNF4 (AMP-activated serine/threonine-protein kinase regulatory subunit SNF4): null, classical genetics PMID:12049748
- VPS20 (ESCRT-III subunit protein VPS20): null, classical genetics PMID:18806212
- VPS27 (ESCRT-0 subunit protein VPS27): null, classical genetics PMID:18806212
- YCL046W: null, classical genetics PMID:12049748

Parent terms: is a utilization of carbon source: decreased
